Gene list: BMPR1A human kinase ARCHS4 coexpression
Species: Homo sapiens
Database: Enrichr library ARCHS4 Kinases Coexp
Set type: genes whose expression correlates most with the named gene across public RNA-seq samples
Resource: http://amp.pharm.mssm.edu/archs4

Genes (299):
ZNF445, FHIP1A, APELA, ZNF850, FLVCR1, EML1, WNK3, CEP76, ZNF431, VASH2, PRDM5, DFFA, ENAH, RP11-74M13.4, ZNF33B, TSPAN6, MYEF2, GTF2IRD2, DMD, PIK3C2A, PLEKHA1, GULP1, GTPBP10, NUP155, CNKSR3,
ZBTB8B, SLC39A10, SLC23A3, SOX13, CDKL5, VRTN, MARVELD2, FGFR1, ARHGAP28, L1TD1, ZIC3, EFCAB11, DRAXIN, KIAA1958, NLGN4X, USP9X, MTA3, HCAR1, SLC25A16, PANK3, ARID1B, CBX5, RGPD6, POU2F1, SBF2,
TCF7L1, ZNF561, TMEM192, USP33, STRN3, NHSL1, ZNF770, C13orf42, PTPN13, ACOXL, NCKAP1, NPFFR1, TMEM170A, QSER1, PAWR, ZNF8, AS3MT, ZNF714, FNBP1L, ABHD12B, TYRO3, GALR1, ANOS1, ARHGAP42P5, CEP78,
HHLA1, FRAS1, RPAP2, CRIPTO, SMAD2, PLEKHA5, PTPRG, ABCC9, MGA, ZNF738, DELEC1, ALDH7A1, KLHL23, DNMT3B, AP4S1, RP5-1000K24.2, SPATA6L, DNAH14, RP4-593M8.1, VSIG10, GABRB3, AGO3, ZNF320, ADGRL2, MAGI1,
ZNF605, ZNF726, ZNF556, RP11-307A17.2, PANK1, DPPA4, SYDE2, FAM221A, SSTR2, GOLGA4, TJP1, METTL2B, ADCY2, INTU, PCMTD1, LRP6, KDM5B, ZSCAN10, AKAP9, SLC7A3, ZNF43, ZFP42, FKBP14, CTD-2554C21.2, REV3L,
TOR1AIP2, ZBTB8A, ZNF84, PCDHA4, MPDZ, TEX36, PTPN14, NXN, MRPL42, AKR1B15, MYH10, CACHD1, EXOSC6, SLC14A2, DUTP7, TMEM106B, FGF13, FZD7, N4BP2L2, CFAP74, SMARCA1, NSRP1, SHPRH, SLC35E3, GJC1,
ADAMTSL3, MIPOL1, SLC4A7, HACD3, ABI2, NANOG, HMGB1P39, GLB1L3, LINC02210, ZNF562, XRCC2, FRK, SEPTIN10, PODXL, RIF1, VLDLR, LIN28A, DLG5, SALL4, IZUMO2, KLF8, SFRP2, ORC4, PTK2, CA5A,
PRDM14, RRP15, OLA1P3, CCNG1, RCN2, CPLANE1, DZIP1, ZNF529, OTUD7B, NLN, ACVR2B, KNOP1, HMGA2, TNRC6B, AFG2A, PRKCI, SEPHS1, ZDHHC15, EIF4E, RP11-153I24.5, ASTN2, USP46, ATRX, ZNF273, AASS,
ADAMTS4, NPAP1, OCLN, ASPA, ZNF891, MAP4K3, FTO, FREM2, WDR12, XPNPEP3, C4orf36, SHISA9, VMP1, NOPCHAP1, ZNF506, TRIM24, ZNF462, GEMIN6, ZNF121, UGGT2, PKD1L2, ZNF814, KCNE4, GJA1, HNRNPA1P54,
ZNF788P, PCDHA10, CCDC122, PHF6, SINHCAF, PLEKHA8, LRRN1, NUP43, MORF4L1, RP11-420K10.1, CHD7, TLCD2, ANKRD18CP, SPMIP5, MTX3, KIR3DX1, YES1, GSTO2, NOS1, ZNF268, ZBTB25, ZNF793, MSH6, DOCK7, GADL1,
ZNF554, POU5F2, SLC60A2, DACT1, PHC1, SEMA6A, TERF1, PYGO1, NINL, MYLK3, ZNF91, IGF2BP1, DST, WDPCP, KIAA0232, USP44, PATJ, RP1-121G13.3, TRIM71, SNRPN, SFT2D2, SALL2, CARMIL1, POU5F1, FZD3,
HELLS, SLC16A1, LARGE1, ARHGAP42, WTIP, ZBTB3, TMEM182, BEND3, STK33, TMEM236, ZNF544, CECR2, GAN, ADAMTS19, NF1, FGD4, ASB3, TET1, IGHVII-30-43, ZNF532, ZNF674, IGF2BP3, PIAS2, ZYG11B
